# RPL35

Organism: Homo sapiens
Source: miEAA, NPInter mature

microRNAs (3):
- hsa-miR-1226-3p
- hsa-miR-1180-3p
- hsa-miR-877-3p
